# headache

Organism: Homo sapiens
Source: Harmonizome dataset GeneRIF Biological Term Annotations
Set type: biological term
Association: gene-biological term associations from literature-supported statements describing functions of genes
Measurement: association by literature curation

Cephalgia, or pain sensed in various parts of the head, not confined to the area of distribution of any nerve. (Human Phenotype Ontology, HP_0002315)

Genes (33):
- APOE (apolipoprotein E)
- CCR2 (C-C motif chemokine receptor 2)
- ADH4 (alcohol dehydrogenase 4 (class II), pi polypeptide)
- WFS1 (wolframin ER transmembrane glycoprotein)
- NOS1 (nitric oxide synthase 1)
- BDNF (brain derived neurotrophic factor)
- HTR1B (5-hydroxytryptamine receptor 1B)
- VCAM1 (vascular cell adhesion molecule 1)
- ICAM1 (intercellular adhesion molecule 1)
- IL2 (interleukin 2)
- MTHFR (methylenetetrahydrofolate reductase)
- NF1 (neurofibromin 1)
- SCN1A (sodium voltage-gated channel alpha subunit 1)
- CALCA (calcitonin related polypeptide alpha)
- ADIPOQ (adiponectin, C1Q and collagen domain containing)
- MSX2 (msh homeobox 2)
- ADM (adrenomedullin)
- IL1A (interleukin 1 alpha)
- NOS3 (nitric oxide synthase 3)
- NOTCH3 (notch receptor 3)
- COMT (catechol-O-methyltransferase)
- SELE (selectin E)
- TAC1 (tachykinin precursor 1)
- CACNA1A (calcium voltage-gated channel subunit alpha1 A)
- ACE (angiotensin I converting enzyme)
- HCRTR2 (hypocretin receptor 2)
- HTR2A (5-hydroxytryptamine receptor 2A)
- TNF (tumor necrosis factor)
- IL1RN (interleukin 1 receptor antagonist)
- IL1B (interleukin 1 beta)
- NOS2 (nitric oxide synthase 2)
- CLOCK (clock circadian regulator)
- SLC6A4 (solute carrier family 6 member 4)
